PMC4121055 F1
Homo sapiens, Enrichr library PFOCR Pathways 2023

Study: PMC4121055
Set type: genes read from a pathway figure of a published paper
Resource: https://pfocr.wikipathways.org/

Genes (10):
- ALK (ALK receptor tyrosine kinase)
- IRF4 (interferon regulatory factor 4)
- MYC (MYC proto-oncogene, bHLH transcription factor)
- NODAL (nodal growth differentiation factor)
- NOTCH1 (notch receptor 1)
- PRDM1 (PR/SET domain 1)
- STAT3 (signal transducer and activator of transcription 3)
- TP53 (tumor protein p53)
- TP63 (tumor protein p63)
- TRP63
